positive regulation of protein ubiquitination involved in ubiquitin-dependent protein catabolic process
Homo sapiens, Harmonizome dataset GO Biological Process Annotations

Any process that activates or increases the frequency, rate or extent of protein ubiquitination involved in ubiquitin-dependent protein catabolic process. (Gene Ontology, GO_2000060)

Link: http://amigo.geneontology.org/amigo/term/GO:2000060
Set type: biological process
Association: gene-biological process associations from curated gene annotations
Measurement: association by literature curation

Genes (87):
- PSMD9 (proteasome 26S subunit, non-ATPase 9)
- ANAPC1 (anaphase promoting complex subunit 1)
- AXIN1 (axin 1)
- PSMD5 (proteasome 26S subunit, non-ATPase 5)
- PSMB10 (proteasome 20S subunit beta 10)
- PSMB11 (proteasome subunit beta 11)
- CDC20 (cell division cycle 20)
- PSMA7 (proteasome 20S subunit alpha 7)
- PSMD8 (proteasome 26S subunit, non-ATPase 8)
- FBXO5 (F-box protein 5)
- PSMD4 (proteasome 26S subunit ubiquitin receptor, non-ATPase 4)
- PTEN (phosphatase and tensin homolog)
- ANAPC7 (anaphase promoting complex subunit 7)
- PLK1 (polo like kinase 1)
- PSME4 (proteasome activator subunit 4)
- SKP1 (S-phase kinase associated protein 1)
- CDC16 (cell division cycle 16)
- PSMB8 (proteasome 20S subunit beta 8)
- ANAPC5 (anaphase promoting complex subunit 5)
- UBB (ubiquitin B)
- UBE2D1 (ubiquitin conjugating enzyme E2 D1)
- PTK2 (protein tyrosine kinase 2)
- CLU (clusterin)
- SUMO3 (small ubiquitin like modifier 3)
- ANAPC10 (anaphase promoting complex subunit 10)
- PSMD3 (proteasome 26S subunit, non-ATPase 3)
- PSMC6 (proteasome 26S subunit, ATPase 6)
- PSMC3 (proteasome 26S subunit, ATPase 3)
- ANAPC2 (anaphase promoting complex subunit 2)
- UBA52 (ubiquitin A-52 residue ribosomal protein fusion product 1)
- PSMD11 (proteasome 26S subunit, non-ATPase 11)
- CDC27 (cell division cycle 27)
- PSMB3 (proteasome 20S subunit beta 3)
- UBC (ubiquitin C)
- SMURF1 (SMAD specific E3 ubiquitin protein ligase 1)
- FBXO22 (F-box protein 22)
- PSMC2 (proteasome 26S subunit, ATPase 2)
- PSME3 (proteasome activator subunit 3)
- PSMB9 (proteasome 20S subunit beta 9)
- RNF139 (ring finger protein 139)
- PSMD13 (proteasome 26S subunit, non-ATPase 13)
- PSMD1 (proteasome 26S subunit, non-ATPase 1)
- PSMD2 (proteasome 26S subunit ubiquitin receptor, non-ATPase 2)
- TRIM67 (tripartite motif containing 67)
- PSMD14 (proteasome 26S subunit, non-ATPase 14)
- PSMB5 (proteasome 20S subunit beta 5)
- UBE2C (ubiquitin conjugating enzyme E2 C)
- PSME1 (proteasome activator subunit 1)
- CDC26 (cell division cycle 26)
- PSMA5 (proteasome 20S subunit alpha 5)
- PSMD10 (proteasome 26S subunit, non-ATPase 10)
- DISC1 (DISC1 scaffold protein)
- PSMB2 (proteasome 20S subunit beta 2)
- PSMB6 (proteasome 20S subunit beta 6)
- PSMA4 (proteasome 20S subunit alpha 4)
- PSMD6 (proteasome 26S subunit, non-ATPase 6)
- PSMC4 (proteasome 26S subunit, ATPase 4)
- FBXW7 (F-box and WD repeat domain containing 7)
- PSMD7 (proteasome 26S subunit, non-ATPase 7)
- PSMA8 (proteasome 20S subunit alpha 8)
- PSMF1 (proteasome inhibitor subunit 1)
- PSMA3 (proteasome 20S subunit alpha 3)
- UBE2E1 (ubiquitin conjugating enzyme E2 E1)
- BTRC (beta-transducin repeat containing E3 ubiquitin protein ligase)
- PSMC5 (proteasome 26S subunit, ATPase 5)
- RPS27A (ribosomal protein S27a)
- PSMD12 (proteasome 26S subunit, non-ATPase 12)
- CAV3 (caveolin 3)
- CDK5RAP3 (CDK5 regulatory subunit associated protein 3)
- PSMB4 (proteasome 20S subunit beta 4)
- PSMC1 (proteasome 26S subunit, ATPase 1)
- PSMA2 (proteasome 20S subunit alpha 2)
- PSMB1 (proteasome 20S subunit beta 1)
- PSME2 (proteasome activator subunit 2)
- CDC23 (cell division cycle 23)
- ANAPC11 (anaphase promoting complex subunit 11)
- CUL1 (cullin 1)
- ANAPC4 (anaphase promoting complex subunit 4)
- EGF (epidermal growth factor)
- FZR1 (fizzy and cell division cycle 20 related 1)
- PTK2B (protein tyrosine kinase 2 beta)
- PSMA1 (proteasome 20S subunit alpha 1)
- CCNB1 (cyclin B1)
- PSMA6 (proteasome 20S subunit alpha 6)
- CCDC22 (CCC complex scaffolding subunit CCDC22)
- CDK1 (cyclin dependent kinase 1)
- PSMB7 (proteasome 20S subunit beta 7)
